positive regulation of Fc receptor mediated stimulatory signaling pathway
Homo sapiens, Gene Ontology annotations

Any process that increases the rate, frequency or extent of the Fc receptor mediated stimulatory signaling pathway.

Identifier: GO:0060369
Synonyms: positive regulation of Fc receptor mediated stimulatory signalling pathway
Parent terms: is a positive regulation of signal transduction; is a positive regulation of immune response; is a regulation of Fc receptor mediated stimulatory signaling pathway
Regulates: positively regulates Fc receptor mediated stimulatory signaling pathway
Child terms with annotated genes: positive regulation of Fc-gamma receptor signaling pathway involved in phagocytosis (1)
Aspect: biological process
Evidence codes: IBA biological aspect of ancestor; IDA direct assay; IEA electronic annotation; ISS sequence or structural similarity

Genes annotated directly (5):
- CD226 (CD226 molecule): involved in, IDA PMID:16831868; IBA
- PTPRC (protein tyrosine phosphatase receptor type C): involved in, IEA; ISS (part of positive regulation of phagocytosis) PMID:18249142
- RAP1A (RAP1A, member of RAS oncogene family): involved in, IEA
- PTPRJ (protein tyrosine phosphatase receptor type J): involved in, ISS (part of positive regulation of phagocytosis) PMID:18249142
- LYN (LYN proto-oncogene, Src family tyrosine kinase): involved in, IEA

Further genes annotated to more specific terms (1):
APPL2
